Organism: Schizosaccharomyces pombe
Source: PomBase single-locus phenotype annotations

Genes whose perturbation gives this phenotype (6):
- alm1 (nucleoporin Alm1): alm1delta (deletion, Epitope-tagged protein immunolocalization experiment data) PMID:28974540; alm1delta (deletion, microscopy) PMID:28974540; alm1delta (deletion, microscopy) PMID:38917328
- pmt3 (small ubiquitin-like modifier pmt3): pmt3-KallR (amino_acid_mutation, Not assayed or wild type, microscopy) PMID:39786922
- bqt4 (integral nuclear inner membrane protein Bqt4): bqt4delta (deletion, microscopy) PMID:29292846
- dsh1 (protein dsh1): dsh1delta (deletion, microscopy) PMID:26744419
- dcr1 (dicer): dcr1-R1322A,delta-C33 (amino_acid_deletion_and_mutation, Not assayed or wild type, microscopy) PMID:21847092; dcr1-S1349A (amino_acid_mutation, Not assayed or wild type, microscopy) PMID:21847092; dcr1-Y1348A (amino_acid_mutation, Not assayed or wild type, microscopy) PMID:21847092; 2 more
- lem2 (LEM domain nuclear inner membrane protein Heh1/Lem2): lem2delta (deletion, microscopy) PMID:26744419

Phenotype: decreased protein localization to nuclear periphery
A cell phenotype observed in the vegetative growth phase of the life cycle in which the localization of a protein to the nuclear periphery is decreased. The nuclear periphery is the portion of the nuclear lumen proximal to the inner nuclear membrane.
Identifier: FYPO:0002339
Synonyms: decreased protein localisation to nuclear periphery; decreased protein localization to nuclear periphery during vegetative growth; reduced protein localization to nuclear periphery
Parent terms: is a decreased protein localization to nucleus during vegetative growth; is a abnormal protein localization to nuclear periphery
Child terms with annotated genes: decreased protein localization to nuclear periphery during mitotic interphase (1)
